Set: epithelial tube morphogenesis
Species: Homo sapiens
Database: Harmonizome dataset GO Biological Process Annotations 2015
Description: The process in which the anatomical structures of a tube are generated and organized from an epithelium. Epithelial tubes transport gases, liquids and cells from one site to another and form the basic structure of many organs and tissues, with tube shape and organization varying from the single-celled excretory organ in Caenorhabditis elegans to the branching trees of the mammalian kidney and insect tracheal system. (Gene Ontology, GO_0060562)
Link: http://amigo.geneontology.org/amigo/term/GO:0060562
Set type: biological process

Genes (91):
FOXN4, CCDC40, NOTCH1, HNF1B, SUFU, NTN1, DNAAF1, BBS5, HAND1, GPC3, MICAL2, CXCR2, WNK4, VANGL2, NR3C1, MTSS1, WNT9B, SOX18, SMO, MKKS, OVOL2, BBS7, LHX1, NDRG4, TBX20,
GLI2, PRKX, WNT11, MIB1, OSR1, MESP1, PSEN1, WNT5A, NKX2-5, DLL1, ARL13B, YAP1, NPHP3, KLHL3, SCRIB, STIL, GATA3, LRP6, PKD1, GATA4, IFT57, FOXH1, MEGF8, ACVR1, WNT3A,
SOX17, SETDB2, DLL4, CSNK2B, CCM2, MEF2C, LBX1, FGF8, IFT52, TBX3, HES5, DNAAF19, COL4A1, RYR2, ZIC3, ACVRL1, BBS4, HIF1A, CTNNB1, TEAD2, HAND2, CCDC39, PRKD2, NODAL, BMP4,
LGR4, PTCH1, PKD2, IFT172, C2CD3, AHI1, SHH, RBPJ, ENG, TACSTD2, IHH, CSF1R, GJA1, HES1, SMAD3, SRF
